Organism: Mus musculus
Source: UniBind robust binding sites
Method: ChIP-seq peaks with a well-placed motif match, within 1000 bases of a transcription start site; from most of the collection's experiments

Genes with a site, most supported first (41):
Gm10222, Gm28439, Gm28437, Gm28438, Crygf, Nckap5, Gm37491, ENSMUSG00000065870, Snord3a, ENSMUSG00000099291, ENSMUSG00000104856, ENSMUSG00000096349, Serpina3h, ENSMUSG00000113259, H2bc7, H2ac7, ENSMUSG00000105924, Gm21738, Traj5, Zfp623, 8430426J06Rik, Mapk8ip2, ENSMUSG00000116936, ENSMUSG00000118642, Gm24514,
Synpo, Frat2, Slc25a12, ENSMUSG00000105258, Gem, Gm11228, Plin2, Usp1, Sbno1, ENSMUSG00000099144, Rny3, Egln2, 2610005L07Rik, Gm45411, Zfp317, Dalrd3

Transcription factor: Barx1 (BarH-like homeobox 1)
